regulation of lymphoid progenitor cell differentiation
Gallus gallus, Gene Ontology annotations

Any process that modulates the frequency, rate or extent of lymphoid progenitor cell differentiation.

Identifier: GO:1905456
Parent terms: is a regulation of hematopoietic progenitor cell differentiation
Regulates: regulates lymphoid progenitor cell differentiation
Child terms with annotated genes: negative regulation of lymphoid progenitor cell differentiation (3); positive regulation of lymphoid progenitor cell differentiation (2); regulation of pro-T cell differentiation (1); regulation of pro-B cell differentiation (4)
Aspect: biological process
Evidence codes: IEA electronic annotation

Genes annotated directly (1):
- A0A8V1A9M9: involved in, IEA

Further genes annotated to more specific terms (6):
PPP1R36, NUDT21, PCID2, HES1, NOTCH1, FLCN
